Organism: Homo sapiens
Source: DSigDB
Evidence: approved drug, PubChem bioassay activity

Targets (6):
- CYP2D6 (cytochrome P450 family 2 subfamily D member 6 (gene/pseudogene)): IC50 0.3 uM
- ACHE (acetylcholinesterase (Yt blood group)): IC50 6.9071 uM
- ADRA2A (adrenoceptor alpha 2A): IC50 3.6443 uM
- SIGMAR1 (sigma receptor chaperone 1): IC50 3.9533 uM
- SLC6A2 (solute carrier family 6 member 2): IC50 3.9099 uM
- SLC6A4 (solute carrier family 6 member 4): IC50 1.4118 uM

Compound: butenafine
